microRNA set: positive regulation of respiratory burst (GO:0060267)
Species: Mus musculus
Database: miEAA, GO Annotations indirect mature

microRNAs (16):
mmu-miR-223-3p, mmu-miR-290a-5p, mmu-miR-292a-5p, mmu-miR-297a-5p, mmu-miR-297b-5p, mmu-miR-297c-5p, mmu-miR-3076-5p, mmu-miR-34b-5p, mmu-miR-425-5p, mmu-miR-466d-5p, mmu-miR-466i-5p, mmu-miR-466k, mmu-miR-466l-5p, mmu-miR-542-3p, mmu-miR-758-3p, mmu-miR-96-3p
